Organism: Homo sapiens
Source: miEAA, NPInter mature

microRNAs (16):
- hsa-miR-1244
- hsa-miR-1263
- hsa-miR-137-3p
- hsa-miR-149-3p
- hsa-miR-1915-3p
- hsa-miR-2861
- hsa-miR-361-3p
- hsa-miR-4261
- hsa-miR-500a-3p
- hsa-miR-501-3p
- hsa-miR-502-3p
- hsa-miR-592
- hsa-miR-875-3p
- hsa-miR-885-3p
- hsa-miR-892a
- hsa-miR-942-5p

microRNA set: ERAL1
